Organism: Rattus norvegicus
Source: Rat Genome Database disease ontology annotations
Evidence codes: ISO sequence orthology

Genes annotated directly (21):
- Lama2 (laminin subunit alpha 2): ISO from ClinVar PMID:25741868
- Mfn2 (mitofusin 2): ISO from ClinVar PMID:10508514; ISO from ClinVar PMID:10732809; ISO from ClinVar PMID:15064763
- Med25 (mediator complex subunit 25): ISO from ClinVar PMID:16199547
- Lmna (lamin A/C): ISO from ClinVar PMID:10080180; ISO from ClinVar PMID:22186027; ISO from ClinVar PMID:22331516; 10 more
- Tmem79 (transmembrane protein 79): ISO from ClinVar PMID:18585512
- Gars1 (glycyl-tRNA synthetase 1): ISO from ClinVar PMID:10732809
- Kif1b (kinesin family member 1B): ISO from ClinVar PMID:16199547; ISO from ClinVar PMID:17576681
- Atp7a (ATPase copper transporting alpha): ISO from ClinVar PMID:20170900
- Mme (membrane metallo-endopeptidase): ISO from ClinVar PMID:25741868
- Tfg (trafficking from ER to golgi regulator): ISO from ClinVar PMID:17576681
- Rab25 (RAB25, member RAS oncogene family): ISO from ClinVar PMID:18585512
- Msto1 (misato mitochondrial distribution and morphology regulator 1): ISO from ClinVar PMID:18585512
- Kif5a (kinesin family member 5A): ISO from ClinVar PMID:20386726
- Setx (senataxin): ISO from ClinVar PMID:25741868
- Bscl2 (BSCL2 lipid droplet biogenesis associated, seipin): ISO from ClinVar PMID:11479539
- Ntrk1 (neurotrophic receptor tyrosine kinase 1): ISO from ClinVar PMID:18585512
- Slc5a7 (solute carrier family 5 member 7): ISO from ClinVar PMID:25741868
- Plod1 (procollagen-lysine, 2-oxoglutarate 5-dioxygenase 1): ISO from ClinVar PMID:28492532
- Pbxip1 (PBX homeobox interacting protein 1): ISO from ClinVar PMID:28492532
- Col12a1 (collagen type XII alpha 1 chain): ISO from ClinVar PMID:28492532
- Aars1 (alanyl-tRNA synthetase 1): ISO from ClinVar PMID:16199547; ISO from ClinVar PMID:17576681

Further genes annotated to more specific terms (42):
Acox1, Arhgap19, Aspg, Atp1a1, Bag3, Bicd2, Cadm3, Col5a1, Cox18, Dars2, Dgat2, Dhtkd1, Dnajb2, Dync1h1, Fbn1, Fbxo38, Gdap1, Hars1, Hsp90aa1, Hspb1, Hspb8, Ighmbp2, Jag1, Jph1, Lrsam1,
Mars1, Morc2, Mpv17, Mpz, Naglu, Nefh, Nefl, Pnkp, Rab7a, Scn10a, Sec61a1, Septin9, Slc12a6, Spg11, Trim2, Trpv4, Vcp

Disease: Charcot-Marie-Tooth disease type 2
A Charcot-Marie-Tooth disease characterized by abnormalities in the axon of the peripheral nerve cell.
Identifier: DOID:0050539
Synonyms: Charcot-Marie-Tooth disease, type II; Charcot-Marie-Tooth, type 2; hereditary motor and sensory neuropathy Guadalajara neuronal type; hereditary motor and sensory neuropathy Okinawa type; hereditary motor and sensory neuropathy type 2; hereditary motor and sensory neuropathy type II
Parent terms: is a Charcot-Marie-Tooth disease
Child terms with annotated genes: Charcot-Marie-Tooth disease axonal type 2JJ (1); Charcot-Marie-Tooth disease type 2KK (1); Charcot-Marie-tooth disease axonal type 2FF (1); Charcot-Marie-tooth disease axonal type 2HH (1); Charcot-Marie-tooth disease axonal type 2II (1); Charcot-Marie-tooth disease axonal type 2LL (1); Charcot-Marie-tooth disease axonal type 2MM (1); Charcot-Marie-Tooth disease type 2B1 (1); Charcot-Marie-Tooth disease type 2J (1); Charcot-Marie-Tooth disease type 2I (1); Charcot-Marie-Tooth disease type 2B (3); Charcot-Marie-Tooth disease axonal type 2T (3); Charcot-Marie-Tooth disease type 2R (1); Charcot-Marie-Tooth disease, axonal type 2W (1); Charcot-Marie-Tooth disease axonal type 2F (1); Charcot-Marie-Tooth disease type 2D (1); Charcot-Marie-Tooth disease type 2E (1); Charcot-Marie-Tooth disease axonal type 2K (5); Charcot-Marie-Tooth disease type 2Y (1); Charcot-Marie-Tooth disease axonal type 2P (1); Charcot-Marie-Tooth disease axonal type 2Q (1); Charcot-Marie-Tooth disease axonal type 2S (1); Charcot-Marie-Tooth disease axonal type 2U (1); Charcot-Marie-Tooth disease axonal type 2L (1); Charcot-Marie-Tooth disease axonal type 2O (3); Charcot-Marie-Tooth disease axonal type 2X (1); Charcot-Marie-Tooth disease axonal type 2N (1); Charcot-Marie-Tooth disease axonal type 2V (1); Charcot-Marie-Tooth disease type 2B2 (2); Charcot-Marie-Tooth disease axonal type 2CC (1); Charcot-Marie-Tooth disease axonal type 2Z (1); Charcot-Marie-Tooth disease axonal type 2C (3); autosomal dominant distal hereditary motor neuronopathy 2 (4); Charcot-Marie-Tooth disease type 2DD (1); Charcot-Marie-Tooth disease type 2EE (3); Charcot-Marie-Tooth Disease, Type 2A (4)
